Disease: ichthyosis follicularis-alopecia-photophobia syndrome 1
Species: Rattus norvegicus
Database: Alliance of Genome Resources disease annotations
Description: A syndrome characterized by ichthyosis follicularis, atrichia, and photophobia that has material basis in hemizygous or homozygous mutation in the MBTPS2 gene on chromosome Xp22.12.
Identifier: DOID:0111821
Synonyms: ichthyosis follicularis, atrichia, and photophobia with or without brain anomalies, retardation, ectodermal dysplasia, skeletal malformations, Hirschsprung disease, ear/eye anomalies, cleft palate/cryptorchidism, and kidney dysplasia/hypoplasia; ichthyosis follicularis-atrichia-photophobia syndrome 1; IFAP1; IFAP syndrome 1; IFAP syndrome-1 with or without Bresheck syndrome; IFAP syndrome with or without Bresheck syndrome
Parent terms: is a X-linked recessive disease; is a IFAP Syndrome
Evidence codes: IEA electronic annotation

Associated genes (1):
- Mbtps2 (membrane-bound transcription factor peptidase, site 2): implicated via orthology, IEA based on MBTPS2 (Hsa)
